# RBPJL (recombination signal binding protein for immunoglobulin kappa J region like)

Organism: Homo sapiens
Source: ChEA3 tissue library, upper GI
Content: genes co-expressed with the factor in samples of this tissue

Co-expressed genes (300):
CLC, FTLP18, AC000111.4, RP11-345I18.6, AGRP, GTF3AP2, OR4C10P, OR5B15P, LHB, BSPH1, RP11-366M4.14, OR6S1, AC016561.1, PRG2, RCC2P8, RP11-848P1.7, ARL5AP3, RP11-18B3.3, PTP4A1P2, LCE1E, OR5BH1P, RP11-397E7.4, CELA1, XXBAC-BPG13B8.11, PCDHB17P,
RP11-686D22.10, RPL12P29, BTG4, MRPS18BP1, NHP2P2, HNRNPA1P19, PTF1A, RPL15P1, RP11-746M1.2, RPRML, AC011753.6, RP11-534I8.1, MARK2P13, PRSS57, MFAP1P1, VTA1P2, TARDBPP2, MTND2P40, SLC25A24P2, CCT5P1, XKRYP3, XKRYP6, RP11-133L14.2, RP11-63K6.1, RP11-758G22.2,
AC012314.19, RP11-378I6.2, RPL26P9, GZMK, TRAT1, RP11-745K9.2, CACNG1, LRRC14B, TBC1D3P4, MTND5P25, ELL2P1, AC008592.3, RP5-934G17.6, RP11-109N23.6, DMAC1P1, XXBAC-BPG637J10.3, RP11-208C17.4, RP11-386G11.11, RP11-410C4.1, PRAC1, NCAPD2P1, KRT8P50, RP11-419M24.5, TRAV30, CTD-2114J12.1,
KRT223P, RP11-184I16.3, RP11-411B10.8, C17orf78, AC022819.1, RP11-644F5.15, RP11-345K9.3, RP11-807C20.2, BPIFB6, MTCO2P29, PRAMEF36P, RP11-361A23.1, OR9G1, RP1-177A13.1, AC084121.14, NAPSB, CRH, DEFB132, MTND4LP1, AQP12B, OR2AS1P, RPL39P6, RP11-33I11.3, ETF1P3, TRGV9,
UQCRBP3, PTP4A2P1, GOLGA6C, ZNF519P2, CES1P2, PSMC1P9, AGGF1P9, MARK2P17, RP11-953B20.2, AC018634.9, MRPS36P3, NEFHP1, TMEM183AP1, RPS12P18, RPS23P5, EXTL2P1, SOX30, TMPRSS5, RP11-62H7.2, CYP4F9P, XCL2, PTPRCAP, AC072052.7, OR5M14P, OXT,
CTD-2014N11.1, SRRM5, RP11-370B6.1, RHOXF1P1, MTND4P24, EIF4A1P1, PRR23B, APOC2, MTCO3P42, AQP12A, CATSPER1, OR5J1P, ARF4P1, LTV1P1, MS4A3, RP11-11L12.2, ELOBP4, MTCO3P31, RP11-391J13.1, CD3E, RPL7P34, OTOF, S1PR4, OFD1P18Y, TRIM64FP,
OR52K3P, NDUFAB1P1, RP11-529G21.3, FAM197Y6, MPL, RP11-439I14.1, RP11-331H2.4, GOLGA2P4, FABP1, RP11-1113L8.6, TP53TG3B, TRIM49D2, RPL30P9, RP11-819M15.2, RP11-73E6.2, RP11-4K3__A.3, PRAMEF34P, KRT18P12, FAM231A, EIF3FP1, RP11-51L5.1, AC024082.4, CLEC9A, IGKV1OR1-1, RP11-480O10.2,
MTND6P17, CKBP1, HLA-DRB7, RP11-270F18.2, KRT8P44, GCG, SAXO1, SELL, RP13-1056D16.2, RP11-455B2.9, P2RY10, CD69, RP11-322E11.1, SLC5A11, AC087499.7, AC093166.3, RP4-799G3.2, GAPDHP14, RP11-402J7.2, HMGN2P41, RP11-417N10.3, KRT39, KRT18P22, RHEBL1, XKRYP7,
CD7, MTND5P19, CTD-2299E8.1, KIR2DL4, RP11-432B6.1, ZAR1L, GTF2IP9, MTCO2P12, RP5-905H7.7, CYLC1, GNGT1, PHACTR2P1, MTCO3P39, AC104389.1, DCT, RPL21P121, CFHR4, LHX5, HMGB1P17, EOMES, RARRES2P3, IGHV1OR15-1, RP11-294C11.4, AC092106.1, VSTM5,
RP11-38O14.5, RP11-313C15.2, MTND4LP19, INTS4P1, OR52Q1P, LRCOL1, FMO10P, PGAM1P9, LUZP4, DUXAP5, PRAMEF25, RP11-430A19.2, ZNF734P, TAAR5, IRX1P1, MTND4P8, GAPDHP45, HDC, RP11-262D11.2, MTND1P14, SMC1B, OR7E158P, RPL9P30, GATA2, EIF1P3,
FTLP8, TPT1P7, TEX38, RP11-432I13.6, TMF1P1, ANKRD60, SOX17, RP11-542E6.3, SPATA4, MIXL1, RP11-1223D19.6, APOOL, ANKRD1, XXBAC-BPG34I8.3, RPL3P11, RPSAP5, AC083863.5, FCF1P7, SLITRK4, HSFX2, INSL5, WIPF3, ACRBP, RP11-715F3.1, SLC60A2P1,
SIRPG, SRP72P1, TPT1P3, SIX3, MTND4P28, RP11-571M6.15, TRBC2, TPT1P13, RP11-568K15.2, SLITRK2, CLPS, KRT73, UMODL1, AC004129.7, RP11-735A19.2, FTMT, AC073325.2, SH2D2A, RP5-994D16.11, RP11-425D10.1, FAM30C, CTD-2309H9.4, TXNP1, AC004920.2, RP11-34P1.4
